# protein complex involved in cell-cell adhesion

Organism: Dictyostelium discoideum
Source: Gene Ontology annotations
Aspect: cellular component
Evidence codes: IDA direct assay

Any protein complex that is capable of carrying out some part of the process of cell-cell adhesion.

Genes annotated directly (2):
- tgrB1 (IPT/TIG domain-containing protein): is active in, IDA (has input tgrC1) PMID:24490801
- tgrC1 (IPT/TIG domain-containing protein): is active in, IDA (has input tgrB1) PMID:24490801

Identifier: GO:0098635
Parent terms: is a protein complex involved in cell adhesion
